Organism: Homo sapiens
Source: Human Phenotype Ontology gene annotations

Genes with this phenotype in their diseases (1):
- GCH1 (GTP cyclohydrolase 1): GTP cyclohydrolase I deficiency with hyperphenylalaninemia (OMIM:233910, 1/1)

Phenotype: Decreased urinary neopterin level
The amount of neopterin in the urine, normalized for urine concentration, is below the lower limit of normal.
Identifier: HP:0040420
Parent terms: is a Abnormal urinary nitrogen compound level
